GO term: nuclear membrane reassembly
Species: Caenorhabditis elegans
Database: Gene Ontology annotations
Description: The reformation of the nuclear membranes following their breakdown in the context of a normal process.
Identifier: GO:0031468
Parent terms: is a membrane assembly; is a nuclear membrane organization
Child terms with annotated genes: mitotic nuclear membrane reassembly (3)
Aspect: biological process
Evidence codes: IBA biological aspect of ancestor; IMP mutant phenotype

Genes annotated directly (3):
- cnep-1 (CTD nuclear envelope phosphatase 1 homolog): involved in, IMP PMID:32271860
- lem-2 (LEM protein 2): involved in, IMP PMID:25653391; IBA
- lpin-1 (LNS2/PITP domain-containing protein): involved in, IMP PMID:19494126

Genes annotated directly: involved in, IBA (6):
chmp-7, R12C12.5, rbm-39, vps-20, vps-32.1, vps-60

Further genes annotated to more specific terms (3):
ima-2, lem-4, let-92
